Geroderma osteodysplasticum
Homo sapiens, Enrichr library Rare Diseases AutoRIF Gene Lists

Set type: genes associated with a disease
Resource: https://amp.pharm.mssm.edu/geneshot/

Genes (28):
ALDH18A1, ARF5, ATP6V0A2, ATP7A, BMPR2, BRAF, BRCA2, COG7, DCN, DMP1, ECHS1, EEA1, GORAB, HRAS, KRAS, MDM2, NRAS, PRRX1, PTPN11, PYCR1, RAF1, RHO, RIN2, RUNX2, SCYL1,
SHOC2, SOS2, TALDO1
